# cytoplasm protein quality control

Organism: Bos taurus
Source: Gene Ontology annotations
Aspect: biological process
Evidence codes: IEA electronic annotation

The chemical reactions and pathways resulting in the breakdown of misfolded proteins in the cytoplasm, which are either targeted to cytoplasmic proteasomes for degradation or protected by chaperones to shield thermosensitive proteins from degradation until conditions allow disaggregation and refolding.

Genes annotated directly (2):
- UBR4 (ubiquitin protein ligase E3 component n-recognin 4): involved in, IEA
- VCP (valosin containing protein): involved in, IEA

Further genes annotated to more specific terms (1):
- RNF126 (ring finger protein 126)

Identifier: GO:0140455
Parent terms: is a protein quality control for misfolded or incompletely synthesized proteins
Child terms with annotated genes: cytoplasm protein quality control by the ubiquitin-proteasome system (2)
